Philander mcilhennyi: curated Gene Ontology annotations
Source: UniProt-GOA
Evidence codes: ISS sequence or structural similarity

mitochondrial inner membrane (cellular component, GO:0005743)
- MT-CYB (Cytochrome b): located in, ISS
